DGIdb Drug Targets 2026
Organism: Homo sapiens
Source: Harmonizome
Sets of proteins targeted by drugs by data aggregation

LIMONIN: AR
  A hexacyclic triterpenoid that has formula C26H30O8. (Chemical Entities of Biological Interest Ontology, CHEBI_16226)
ALPHA-CONOTOXIN VC 1.1: CHRNA10
TERTATOLOL: HTR1A, ADRB3, ADRB1, ADRB2
GILTERITINIB FUMARATE: AXL, FLT3
TOLRESTAT: AKR1B10, AKR1B1
NORETHINDRONE: PGR, NFE2L2, AR
BASIMGLURANT: GRM5
(S)-VERAPAMIL: ABCC1, TSHR, CYP3A4
SZM594: RIPK3, RIPK1, BRAF
TEBUFENPYRAD: TP53, AR
LUT014: BRAF
BECLOMETHASONE: SERPINA6, ANXA1, CYP3A5, NR3C1
  A 17alpha-hydroxy steroid that is prednisolone in which the hydrogens at the 9alpha and 16beta positions are substituted by a chlorine and a methyl group, respectively. (Chemical Entities of Biological Interest Ontology, CHEBI_3001)
DIMETHENAMID: PPARG, NFE2L2, AR
APELIN: APLNR
CP-339818: TSHR, CYP2C9, CYP2C19, CYP2D6
SODIUM DIMETHYLCARBAMODITHIOATE: AR
SRX251: AVPR1A
AZARIBINE: UMPS, SMN2, SMN1, AR
ISOETHARINE MESYLATE: ADRB2, HIF1A, KDM4E, EHMT2
AS94: ADORA2B
PHENYLEPHRINE BITARTRATE: ADRA1B, ADRA1D, ADRA1A
AMP579: ADORA1, ADORA2A
SM-337: BIRC3, BIRC2, XIAP
BENZTHIAZIDE: SLC12A3, CA2, BAZ2B, CYP3A4
VAMOTINIB: ABL1
HU7691: AKT2, AKT1
DO34: DAGLA, DAGLB
PHT-427: PDPK1, AKT2
DINALINE: NPC1, RAB9A, ATAD5, AR
MECLOFENAMATE SODIUM: PTGER2, ALOX5, PTGS1, PTGS2
